Organism: Homo sapiens
Source: ChEA3 tissue library, fibroblast
Content: genes co-expressed with the factor in samples of this tissue

Co-expressed genes (300):
C11orf96, CEBPB, AEBP1, FNDC1, RAB3IL1, OLFML2B, JUNB, JUND, SERPING1, IQSEC1, TOM1, TYMP, FMOD, ZFHX3, NFATC2, VEGFB, TSKU, SH3PXD2B, ISLR, ADAMTS2, WIPF1, BGN, ZNF358, MXRA5, TNN,
TSPAN7, SERPINF1, PML, HOXC12, CYB5R3, ANGPTL2, ANTXR1, REPS2, SRC, CEBPD, NFIX, TRIM8, XIRP1, MXRA8, RAB11B, NUCB1, HLA-E, SORBS3, TAMALIN, MYPOP, KDM6B, GLIS2, HTRA3, BAHCC1, GAS7,
C1R, CIMAP1B, TGFB1, TRIM47, CSRNP1, PDGFRB, TSPAN11, TNFSF12, JUN, SBNO2, HSPA1A, RARA, TGFB3, CYS1, UBD, ZFP36, CD74, STUM, FMO1, ZBTB7A, LOXL1, BCL3, BHLHE40, ITGB5, FBXW5,
METRNL, ARRDC2, CD276, PNRC1, COL6A5, HHIPL1, CHST15, RASD1, PRRX2, EPHB3, IRF8, LRP10, CDC42EP1, SIRPA, KCTD11, EGR3, FBLN2, CCR1, IRS2, MMP2, SDF4, NDRG1, NCOR2, GUCY1A1, CTDSP1,
CTDSP2, MEF2D, PPDPF, F13A1, TNS1, SFRP2, CCN4, CSF1, RELA, SPSB1, ARID5A, CERCAM, SELP, SSC5D, EFEMP2, ZNF865, LRRC32, CTSF, PLBD2, CCKAR, OSBPL5, SKI, SPON1, C1QTNF5, HSPB1,
PLXND1, PKNOX2, CHPF, MGAT1, GSC, BACE2, TNFRSF1A, WIZ, NFKBIA, RXRA, RIPOR1, MAPKAPK2, OR2I1, PMEPA1, TNRC18, CD99, DNAJB1, FYN, COL6A6, GRINA, MN1, HSPG2, LTBP3, NOD2, HLA-DRA,
CMIP, NCF4, ABHD17A, COL10A1, UBALD1, PODNL1, NPEPL1, PLEKHM2, FOXP4, ZNF777, HSPA7, COL6A2, HSF1, SLAMF8, CYP7B1, SPARCL1, TNIP1, ADAM12, IER5L, BARX1, RARRES2, MMP11, TEX101, EPYC, PAX7,
SLC66A2, ZSWIM4, COL6A1, NR4A3, PIP5K1C, BHLHE41, DLL1, ZNF469, VASN, ZNF503, CCDC92, COL8A2, TESK1, KIAA1217, ERF, LGALS9, RIN3, TICAM1, WDR81, C1S, C8orf82, NOTUM, THBS2, LMCD1, HSPA6,
DPP7, GAS1, EHD2, ANXA11, GEM, KDELR1, PFKFB3, MAN2B2, NATD1, JDP2, YPEL3, USF2, CH507-42P11.8, YBX3, VSTM4, MLLT1, WDTC1, GJD3, MARK4, PACS1, PHETA1, COL5A1, PRRX1, PCDHGC3, GH1,
LRP1, IGHV5-51, ACVRL1, UBXN6, LRP3, CD81, SORCS2, BMP8B, RELB, GRN, MYO1D, TOLLIP, MRAS, NR4A1, GAA, ENG, NFIC, SNX9, KLF2, CIC, CTDNEP1, VPS37C, TNFAIP3, PLXNA1, EMILIN1,
ITPKC, MFSD12, RNPEPL1, MAF1, HLX, CTSB, FURIN, CNOT12, ST3GAL4, TMEM115, SLIT3, ECM2, CORO1B, CLCN7, IL1R1, MAP3K3, ABCA2, UNC93B1, AC234582.1, SNX33, ELFN1, UBTD1, FAM234A, DNAJA4, BMP1,
COL1A1, EEIG1, SSBP4, CRAT, CLIP2, RP11-466P24.5, PDZRN4, CXCL13, BAG3, ZFP36L1, STAT3, EPSTI1, ABCD1, VAT1, EGFL6, ITGB2, ASPN, MGAT4B, FCER1G, CDIPT, TWIST2, VGLL4, CST3, AP2A2, MMP13

Transcription factor: NFATC1 (nuclear factor of activated T cells 1)
